microRNA set: GO0015288 porin activity
Species: Rattus norvegicus
Database: miEAA, miRWalk GO mature

microRNAs (6):
- rno-miR-100-5p
- rno-miR-383-5p
- rno-miR-30a-3p
- rno-miR-99b-5p
- rno-miR-223-3p
- rno-miR-99a-5p
